# Glycine, serine and threonine metabolism

Organism: Mus musculus
Source: miEAA, KEGG mature

microRNAs (49):
mmu-miR-5125, mmu-miR-5127, mmu-miR-486a-5p, mmu-miR-302b-3p, mmu-miR-302d-3p, mmu-miR-335-5p, mmu-miR-3091-3p, mmu-miR-34b-5p, mmu-miR-3086-3p, mmu-miR-150-5p, mmu-miR-758-3p, mmu-miR-328-3p, mmu-miR-717, mmu-miR-378a-3p, mmu-miR-362-3p, mmu-miR-486b-5p, mmu-miR-1953, mmu-miR-302a-3p, mmu-miR-574-5p, mmu-miR-140-5p, mmu-miR-532-3p, mmu-miR-295-3p, mmu-miR-3110-5p, mmu-miR-362-5p, mmu-miR-2861,
mmu-miR-135b-5p, mmu-miR-3097-3p, mmu-miR-450b-3p, mmu-miR-291a-3p, mmu-miR-122-5p, mmu-miR-692, mmu-miR-3100-5p, mmu-miR-3059-5p, mmu-miR-30e-5p, mmu-miR-3471, mmu-miR-3473b, mmu-miR-3087-3p, mmu-miR-124-3p, mmu-miR-329-3p, mmu-miR-466g, mmu-miR-3078-5p, mmu-miR-135a-5p, mmu-miR-3470b, mmu-miR-138-5p, mmu-miR-105, mmu-miR-199a-5p, mmu-miR-294-3p, mmu-miR-331-3p, mmu-miR-145a-5p
